# Genes needed for lifespan extension by dietary restriction

Organism: Mus musculus
Source: GenDR

Genes (7):
Ghr, Prop1, Foxo3, Npy, Adcy5, Sirt1, Pck1
